Organism: Homo sapiens
Source: Enrichr library Enrichr Users Contributed Lists 2020
Set type: gene lists contributed by users
Resource: https://maayanlab.cloud/Enrichr

Down-regulated or lower (791):
DOCK10, RGS18, SOX17, RTN4RL1, PLIN5, TBX1, EYA2, PIRT, FCHSD1, AHSG, PPP1R16B, GFI1, WDR5B, TTLL3, DIRAS1, PIGZ, AMZ1, TC2N, MYCL, ELOVL3, ADCY4, PRB1, SPATA2L, TMEM179, NAALADL1,
ATP6V1G2, TMEM196, DHRS7C, GRIN2D, HPGD, MLLT6, DIO3OS, PRB3, FAM124A, TMOD4, EOMES, STX1B, CARD11, HAVCR1, PROM1, NCKIPSD, DOCK8, TMEM8B, TM4SF5, HCN4, SCN4B, WDFY4, SIGLEC5, GPR135, DENND4B,
RORC, USP35, CABP1, GNA15, LSAMP, FAM131A, SPIB, HEPACAM2, IL27, ADAP1, NFATC2, CCR10, TBX6, FMO5, SLC8B1, GPT, PRKCZ, SYNE4, SUSD4, PNPLA7, SLC25A42, TRIM46, PPP1R1B, BEND5, HOGA1,
SYP, DAPL1, CACNB1, CCDC88C, NFKBID, GALT, CYP46A1, SYTL1, BDH1, ZBTB7C, TAGAP, TIFA, CORO7, CLDN10, LTK, FAM174B, UNC45B, VSIG10L, SYTL2, LYNX1, CCDC62, ASPNAT, SEMA4D, TMC8, PANK1,
SLC25A45, VIPR1, DAPP1, DNASE1L2, PITPNM1, SLC12A9, AMT, GRAP2, SHANK3, CACNG7, EPS8L1, ITGB1BP2, RGL2, PRH2, XCR1, PITPNM2, UNC13B, RNASE1, CBFA2T3, PRKCQ, ARHGAP27, B3GNT8, CYP11A1, CASQ1, ARMC7,
GAL3ST4, TFEB, RGS11, ENGASE, PRB2, PRB4, SMTNL1, BMF, MCTP1, FAM78A, COLEC11, MATK, FENDRR, TMEM191B, ACOT11, P2RX5, SLC1A3, ARID3B, ADHFE1, TMEM255B, BHLHA15, FCRL2, LYNX1-SLURP2, SLC2A6, GGT5,
MRAP, MS4A1, MIB2, CD180, CCDC136, NIPAL3, HPGDS, ASPHD2, IKZF1, CYP2E1, KYNU, POU6F1, VAMP5, CAV3, FCHO1, NTRK1, ZGPAT, MYLK, TMEM150B, ENDOU, NUP210, HHEX, SLAMF7, SHROOM1, BRSK2,
KLF2, ASAP3, TNFRSF13C, SGCA, PHLDB3, CYB561, SPIC, CCDC125, ABAT, PLXNC1, CCDC74B, TEK, DALRD3, BATF2, NRG4, KRT14, C1QTNF4, MYCLP1, TDRP, OAS2, MME, TMEFF2, UBXN11, BANK1, ADORA2A,
CD300LB, SEC16B, PTPRD, ANGPTL7, SLC45A3, PTGER1, STAP2, BFSP2, FGF11, PIK3R5, FBRSL1, CYTL1, LILRA5, P2RX1, VGF, TBC1D9, PPM1J, INHA, RAB19, RSAD1, SLC67A1, CD226, CCDC69, TMEM154, UBA7,
PROCA1, KCNIP3, EHF, GPR160, SEC31B, CYP4B1, HRH2, DPYSL4, RGL3, PIGO, CHGA, TNF, EEF1A2, BCAS1, LSR, STXBP6, CCDC13, APLNR, BLK, CARNS1, TLCD1, OPHN1, SCN2B, GALNT15, NTNG2,
VAMP1, SPN, AGAP2, SMAGP, DENND2D, GPR33, LUZP2, RHBDL3, ACSF2, TMEM44, DQX1, DOCK2, PAQR6, RBKS, WDR86, DCSTAMP, RASSF4, IL4, ASGR2, GNG8, TNFSF12, PRSS53, GPR174, TRIM21, B3GAT1,
MAP4K1, SIT1, ZDHHC1, TNFSF13B, CD79A, FAM117A, EBF3, ATP8B4, SMIM5, TMEM158, EBI3, ZBTB46, TMEM198, TMEM71, TAF1C, MEF2B, DMTN, RHBDL1, FZD4, KCNA3, APBA1, PIM2, ABHD14B, GNG7, TAL1,
HRC, C8G, CLDN22, LTA, SH2D3C, TLR3, ERP27, TMEM86B, MAP4K2, NLRC3, KCNT2, IL4I1, LINGO3, PGLYRP2, KIFC2, SLC36A2, LLGL2, CTSF, NAT14, ACSL1, LRRC23, GPR157, RHBDL2, MSS51, NOD1,
CABP4, TCEAL7, ROM1, AQP9, GIGYF1, AOC2, SLC25A27, P2RX6, MAOB, GATA3, PIPOX, GPR82, PPP1R1A, FOXP3, CDK15, TMEM191C, CITED4, DNM3, SLC25A23, TNFRSF25, RGS13, ARHGAP19, PIK3R6, RALGPS2, B4GALNT4,
HIP1R, DRP2, IFFO1, FBXL12, CMYA5, SLC26A6, CNR2, LIF, RAB27A, AP1S3, TNMD, SMIM24, ZC3H12D, BCL2L14, STK10, TNFRSF17, HLF, ABI3, ICOS, KBTBD11, CEBPE, GCSAM, MAP3K7CL, FFAR4, CATIP,
ISLR2, SLC25A19, KLHL6, MSI1, CHST8, CD5, LETM2, LNX1, ILDR2, RAPSN, NOTCH3, STRIP2, PSD4, EPS8L2, PLA2G4C, NEBL, COQ10A, PALM3, TMEM229B, ADAMTS15, ANXA9, N4BP2L1, FHL5, NOXO1, PODNL1,
LENEP, KCNQ4, BLNK, NEURL2, CERKL, IL18R1, CD19, PNPLA3, S1PR4, PPP1R14A, ECHDC2, ACHE, TBKBP1, TUB, SLC6A19, COL8A2, TMEM81, MSC, TSLIG3C, PLCD3, GGNBP1, ARRDC2, NEIL2, PPIP5K1, IRF3,
HSF4, SNCB, NR1H4, DENND6B, SYT15, TNFSF10, COMP, SAFB2, BBC3, NPFF, JMJD7-PLA2G4B, CCDC17, GMIP, KLHL33, GSTT2, TRIM14, MAG, SLC25A53, C5AR2, QPRT, CD22, RAD51B, SMYD1, RASD1, PLIN4,
SPOCK2, RILP, LDB3, PXMP2, ARSB, CCR6, PADI2, ODAM, PLA2G4B, GPR162, SLC37A1, DND1, DNAAF3, TSPYL4, DPPA3, ATG16L2, SNX32, FUZ, LRP3, NCOA3, ELMO3, LEP, IL12B, KMO, SLC2A4,
ORM1, HSPA1L, C1QTNF7, RNF144B, KRT7, KLHL29, EPHX2, GRIK5, ITGA11, FAT4, PYROXD2, KLHL34, PLEKHF1, JPH2, UNC13D, IL27RA, SPNS3, INPP5J, HAAO, INPP1, BORCS8-MEF2B, IFITM5, TMEM238, WIPF3, SLC43A1,
APBB3, IKZF3, ARHGAP25, CCDC142, SH2D2A, RASGRP4, SLC17A9, DHDH, IRAK3, MYH11, SP140L, ADRB3, LIPE, IL16, RUSC1, RGMA, IL7R, PLEKHG5, CD5L, MADD, SYT15B, NRIP2, CCDC74A, KCNK3, ABLIM3,
GPR132, SLAMF6, YPEL4, ABCA2, SLC25A35, VIT, DDX43, AP5B1, PCED1A, PRH1, SIGLEC14, NUAK2, NCR1, MAGIX, RASSF5, CNTNAP1, ITGAE, CCM2L, CAMK2A, SLC4A3, NLRC4, PLCB2, TMEM221, LGALS12, PRRT1,
CRYBB3, FBXW4, CYP2S1, GDF9, CPZ, SLC24A3, LRRN4CL, ARVCF, SFXN4, ULK3, GP1BB, RIIAD1, OLIG2, TMEM182, NPR1, ITK, P4HTM, KIF5A, PTPN7, LPO, PDK2, PTPRO, JAM2, RTN1, TBX21,
ALS2CL, CRYBA4, CPT1B, DKKL1, NTRK3, PTGER4, SFI1, TMEM140, SDR42E1, PACSIN1, FAAH, TESPA1, PER2, SLC10A4, SLC46A3, ALPK1, TTC39A, PTPN22, FANCG, GIMAP5, RHOF, RGS14, CAMTA2, SLC16A9, LURAP1,
SLC22A5, MN1, F5, LY6G5B, MAST3, HPN, CASQ2, NUDT13, TBC1D8, CCR8, TRAF1, STAT4, FLT3, POU2F2, CDKN1C, MTFP1, RAB37, BEX1, PPFIA4, TSPAN33, SLC26A11, IL5RA, OAS3, CPNE7, PPOX,
CD6, DPP4, WNT5B, SAMD3, STK32C, GALNT16, MST1R, ZBTB16, ATP10D, JAKMIP1, ZFHX2, TXK, CLVS1, CD69, LARP6, TRPV2, RASIP1, CRTAM, ABCG1, AOAH, CD300E, HVCN1, PHACTR2, TMC4, DUOXA1,
GPR18, PAMR1, ADCY5, KRTDAP, FCRL1, PTH1R, CREBL2, TLR9, VEGFB, TRAT1, KLF15, SHOX2, ELMO1, GPR68, ARL5C, ITGA10, LZTS3, SH2B1, PHKG1, NBEAL2, CDS1, ADAM1A, GLT8D2, BEX2, MS4A2,
GGT7, ST6GALNAC2, HPCA, SEMA6C, TRIM65, HSH2D, FLI1, WDR89, FNDC5, GABRA3, CRY2, ZFYVE28, EPYC, KAZALD1, MCMDC2, RADIL, ASB13, STAP1, GRK4, ACRBP, BMP7, VSTM2B, ZFR2, RBP4, ITGA2B,
TBXA2R, KRTCAP3, FOXD2, FGFR3, KCTD14, WHRN, TNFSF12-TNFSF13, TOMT, MLXIPL, GZMK, ADRB2, MYOM1, SKAP1, LPAR5, RIPPLY3, KMT2D, PKIB, TRPM2, CNTFR, CCDC28A, MMRN1, PTAFR, GSTT2B, OSBPL7, CIART,
CD300LG, SYCP3, SMPD5, DEF6, SIRT4, AKNA, PCP4L1, ALX4, SIX1, TSTD1, ABCC10, REPS2, KIF21B, GDNF, GNRH1, TCF15, STIM1, ACACB, RDH5, SH3TC1, LRTOMT, PRAM1, UBASH3A, JAK3, CHRD,
CD300C, CITED1, NLRP10, ACSS1, RAP1GAP, XIRP1, LDHD, ANKRD13D, ZAP70, TRAF3IP3, MEIG1, ADORA3, CARD10, RAB30, TM6SF1, JAG2, RPL3L, HABP4, TMIGD1, LCAT, PRKD2, SUSD2, GPR183, NKX6-2, SLC29A4,
TRIM7, CD101, PPARG, CD28, FITM1, ADAMTSL2, KAZN, EBF1, HDAC10, RASAL1, COL9A3, IPCEF1, SP140, FBXL16, TESC, ORM2

Gene list: Average
